protein kinase activity
Nakaseomyces glabratus CBS 138, Gene Ontology annotations

Catalysis of the phosphorylation of an amino acid residue in a protein, usually according to the reaction: a protein + ATP = a phosphoprotein + ADP.

Identifier: GO:0004672
Parent terms: is a kinase activity; is a phosphotransferase activity, alcohol group as acceptor; is a catalytic activity, acting on a protein
Child terms with annotated genes: protein histidine kinase activity (1); protein serine/threonine kinase activity (29); protein serine/threonine/tyrosine kinase activity (2); protein tyrosine kinase activity (1); histidine phosphotransfer kinase activity (1); histone kinase activity (1); cyclin-dependent protein kinase activity (2); protein serine kinase activity (1)
Aspect: molecular function
Evidence codes: IEA electronic annotation

Genes annotated directly: enables, IEA (97):
CAGL0H06259g, CKA2, PKH2, CAGL0K11550g, CAGL0F03311g, CAGL0C05005g, CAGL0L07810g, CAGL0G03047g, YPK2, CAGL0H09152g, CAGL0D06600g, CAGL0L12650g, CAGL0K12496g, CAGL0M08360g, CAGL0M08316g, CAGL0C02893g, CAGL0B01925g, CAGL0M03729g, KSS1, SSK2, CAGL0K06479g, PHO85, CAGL0J05082g, CAGL0J03432g, HOG1,
CAGL0I05390g, CAGL0B04147g, SLT2, CAGL0D02244g, CAGL0H00979g, CAGL0M09361g, SNF1, CAGL0F03707g, CAGL0M02299g, CAGL0M11396g, CAGL0M13167g, IRE1, CAGL0I08349g, CKA1, CAGL0M08404g, CAGL0K07458g, CAGL0H03245g, CAGL0J03872g, FUS3, RAD53, CAGL0D01694g, CAGL0K01617g, CAGL0I04422g, CAGL0F04741g, CAGL0G01716g,
CAGL0H03553g, GCN2, BCK1, MKK1, CAGL0K05709g, CAGL0G05720g, YGK3, CAGL0M13541g, ATG1, CAGL0H01639g, CAGL0H10208g, PBS2, SKY1, CAGL0K00693g, CAGL0I06248g, CAGL0F00913g, CAGL0J04972g, CAGL0F08415g, CAGL0G09020g, CAGL0K02299g, CAGL0K04301g, CAGL0K10604g, VPS15, CBK1, YAK1,
CAGL0K02167g, CAGL0M10153g, CAGL0K01815g, CAGL0I08899g, CAGL0B03509g, CAGL0J11308g, CAGL0I09504g, CAGL0H07535g, CAGL0F09075g, CAGL0M02519g, CAGL0K11275g, CAGL0B04301g, CAGL0L06820g, CAGL0H10318g, CAGL0I03498g, CAGL0G02607g, CAGL0D02002g, CAGL0K01661g, CAGL0K11990g, CAGL0G06138g, CAGL0J05940g, CAGL0F00649g

Further genes annotated to more specific terms (9):
- CAGL0C00473g
- CAGL0E02145g
- CAGL0E05720g
- CAGL0H08019g
- CAGL0L11594g
- SLN1 (histidine kinase)
- STE11 (mitogen-activated protein kinase kinase kinase STE11)
- STE20 (mitogen-activated protein kinase kinase kinase kinase STE20)
- YPD1 (Ypd1p)
